Mitotic Spindle Organization (GO:0007052)
Homo sapiens, Enrichr library GO Biological Process 2026

Set type: genes annotated to a Gene Ontology biological process
Resource: http://www.geneontology.org/

Genes (96):
- AAAS (aladin WD repeat nucleoporin)
- ABRAXAS1 (abraxas 1, BRCA1 A complex subunit)
- ABRAXAS2 (abraxas 2, BRISC complex subunit)
- AFG2B (AAA ATPase AFG2B)
- ARHGEF10 (Rho guanine nucleotide exchange factor 10)
- AURKA (aurora kinase A)
- AURKB (aurora kinase B)
- AURKC (aurora kinase C)
- BCCIP (BRCA2 and CDKN1A interacting protein)
- BIRC5 (baculoviral IAP repeat containing 5)
- CCDC61 (coiled-coil domain containing 61)
- CCDC66 (coiled-coil domain containing 66)
- CCNB1 (cyclin B1)
- CDCA8 (cell division cycle associated 8)
- CENPE (centromere protein E)
- CENPH (centromere protein H)
- CEP126 (centrosomal protein 126)
- CEP192 (centrosomal protein 192)
- CFAP100 (cilia and flagella associated protein 100)
- CHEK2 (checkpoint kinase 2)
- CKAP5 (cytoskeleton associated protein 5)
- CLASP1 (cytoplasmic linker associated protein 1)
- CLASP2 (cytoplasmic linker associated protein 2)
- CLTA (clathrin light chain A)
- CLTB (clathrin light chain B)
- CLTC (clathrin heavy chain)
- DCTN2 (dynactin subunit 2)
- DCTN6 (dynactin subunit 6)
- DLGAP5 (DLG associated protein 5)
- DYNC1H1 (dynein cytoplasmic 1 heavy chain 1)
- EFHC1 (EF-hand domain containing 1)
- EML1 (EMAP like 1)
- FAM110A (family with sequence similarity 110 member A)
- FLNA (filamin A)
- GOLGA2 (golgin A2)
- GPSM2 (G protein signaling modulator 2)
- ILK (integrin linked kinase)
- INCENP (inner centromere protein)
- INTS13 (integrator complex subunit 13)
- KIF11 (kinesin family member 11)
- KIF15 (kinesin family member 15)
- KIF23 (kinesin family member 23)
- KIF2A (kinesin family member 2A)
- KIF3B (kinesin family member 3B)
- KIF4A (kinesin family member 4A)
- KIF4B (kinesin family member 4B)
- KIFC1 (kinesin family member C1)
- KPNB1 (karyopherin subunit beta 1)
- LSM14A (LSM14A mRNA processing body assembly factor)
- MAP1S (microtubule associated protein 1S)
- MAP4 (microtubule associated protein 4)
- MAP9 (microtubule associated protein 9)
- MISP (mitotic spindle positioning)
- MZT1 (mitotic spindle organizing protein 1)
- NDC80 (NDC80 kinetochore complex component)
- NEK6 (NIMA related kinase 6)
- NUDC (nuclear distribution C, dynein complex regulator)
- NUF2 (NUF2 component of NDC80 kinetochore complex)
- OFD1 (OFD1 centriole and centriolar satellite protein)
- PCNT (pericentrin)
- PIBF1 (progesterone immunomodulatory binding factor 1)
- PLK1 (polo like kinase 1)
- PLK2 (polo like kinase 2)
- PLK3 (polo like kinase 3)
- PLK5 (polo like kinase 5 (inactive))
- PRC1 (protein regulator of cytokinesis 1)
- PTPA (protein phosphatase 2 phosphatase activator)
- RAB11A (RAB11A, member RAS oncogene family)
- RAN (RAN, member RAS oncogene family)
- RANGRF (RAN guanine nucleotide release factor)
- RCC1 (regulator of chromosome condensation 1)
- RHOA (ras homolog family member A)
- RMDN1 (regulator of microtubule dynamics 1)
- SBDS (SBDS ribosome maturation factor)
- SMC1A (structural maintenance of chromosomes 1A)
- SMC3 (structural maintenance of chromosomes 3)
- SPAST (spastin)
- SPC25 (SPC25 component of NDC80 kinetochore complex)
- SPICE1 (spindle and centriole associated protein 1)
- STAG1 (STAG1 cohesin complex component)
- STAG2 (STAG2 cohesin complex component)
- STIL (STIL centriolar assembly protein)
- STMN1 (stathmin 1)
- SUN2 (Sad1 and UNC84 domain containing 2)
- TACC3 (transforming acidic coiled-coil containing protein 3)
- TBCE (tubulin folding cofactor E)
- TNKS (tankyrase)
- TPX2 (TPX2 microtubule nucleation factor)
- TTK (TTK protein kinase)
- TUBG1 (tubulin gamma 1)
- TUBG2 (tubulin gamma 2)
- UHRF1 (ubiquitin like with PHD and ring finger domains 1)
- VCP (valosin containing protein)
- WDR62 (WD repeat domain 62)
- WRAP73 (WD repeat containing, antisense to TP73)
- ZNF207 (zinc finger protein 207)
